Organism: Homo sapiens
Source: ChEA3 tissue library, cervix
Content: genes co-expressed with the factor in samples of this tissue

Co-expressed genes (300):
RAB6C-AS1, ANKRD20A17P, MIPEPP3, AC009120.3, FAM91A3P, AC010547.9, TBC1D26, NRXN1, OR5BK1P, ERICH6, WEE2, CTD-2313N18.7, SMIM10L2A, RP11-182J1.14, RP11-23J9.7, DEFB109D, RP11-266K4.1, PFN1P8, TEX21P, PLGLB2, PGBD4P3, CCDC196, AC055876.1, GPAA1P1, AC016582.2,
TDH, GUCY2C, CFAP47, RP11-369J21.13, RP11-65B7.2, RP11-301M17.1, KCNJ10, LINC02881, GPR79P, DPYS, RP11-508N22.9, ACSM5, AC131097.4, STAB2, RP11-73B2.6, GS1-259H13.13, LINC02572, OR52V1P, SMURF2P1, RP11-141C7.2, RP11-522B15.6, MRPL35P3, RP11-206L10.8, OR5BT1P, HMGB1P35,
RP11-404P21.9, NTF3, OR7E101P, ZNF705A, CH17-13I23.3, TRGV1, CTD-2104P17.1, H3-7, PLAC9, H3P4, RP11-96C23.11, GOLGA8M, ACSM1, PRAC2, INHCAP, CSPG4P5, RP11-403P17.5, REP15, PGAM2, NUS1P2, FAM238A, RP11-382B18.5, CTD-2547E10.6, FIGNL2, CADM3,
AC130709.1, RNF186, HCG22, GCSHP3, RBBP4P2, RP5-937E21.8, PRSS51, FAM90A2P, ADH1A, ARSL, PNOC, AC023908.1, AC213203.1, RSU1P3, PRSS2, REG3A, PFN1P4, IGKJ2, ZNF727, SUGT1P1, HMGN2P15, CEACAM20, OR2A1, PARP4P3, ACSM5P1,
RAB44, CTD-2285G11.1, RP11-613H2.1, ANTXRLP1, DEFB109A, RFLNA, RP11-74M13.5, CRHBP, UBE2Q2P6, TMC3, SAA2-SAA4, RP11-402G3.5, UGT2A3, MGAM2, CYP4F24P, ADAM20P1, IDSP1, RP11-885B4.2, FAM3D, TPBGL, PFN1P3, AC005779.2, MUC22, BMS1P21, SPDYE18,
DEFB109B, LDC1P, IGKJ1, PDE4DIPP4, KIF28P, MRPL42P4, FXYD6-FXYD2, TRBV27, PFN1P6, BBOF1, RP11-15B24.3, RP11-166N6.3, CRNN, RP11-690I21.3, PTP4A1P6, TRIM26BP, RP11-433C9.3, SIGLEC17P, MYCN, TEX26, AC004381.8, DSG1, AC096579.13, CFAP99, MYBPC1,
GLUD1P2, ADH1C, CDR1, AC144568.4, RP11-403I13.9, ACR, GRIFIN, UBE2Q2P11, MS4A15, ERLEC1P1, PPP1R2P2, PFN1P10, DLGAP2, PAH, TMEM238L, TMEM191B, CDX1, RP4-809F18.1, RP11-231C14.6, RP11-236F9.2, RP11-1036E20.7, PKHD1L1, KRTDAP, PPIEL, RP11-113C12.4,
CCDC179, UBE2Q2P16, SSPOP, SYT14P1, RP11-741G21.1, SIGLEC6, RP11-574E24.3, CYP4F25P, AL365273.1, CLDN34, CTD-2666L21.1, YWHAEP7, MTTP, RP11-119J18.1, RP11-481L19.3, SHISA6, RP11-343C2.7, IQUB, TAS2R12P, RP11-303G3.6, ZNF705EP, RP11-123K3.4, AC007875.2, TSSK1B, THBS4,
RP11-505K9.4, BP-2171C21.2, RP1-131F15.2, MUC3A, RFPL1, RP13-33H18.1, TSPEAR, IGSF22, LMOD1, UGT2B7, CALCB, CTC-250P20.2, ANKRD62P1, PTCHD3P1, IGKJ4, RP11-98L12.2, SEPTIN14P19, TRGV2, HMGN2P38, RP11-844P9.2, RFX4, AC090958.5, RP11-848P1.9, RP13-210D15.4, ENPP7P2,
ABCB1, FXYD2, ADAD2, SMIM10L2B, RNY4P13, FAM90A1, RP11-848G14.2, KRT1, RP11-472I20.5, CYP2G1P, CH17-385C13.2, RPS3AP34, FOXD3, RP11-307N16.6, RP11-403I13.4, ITLN2, PPP1R2P1, FAM86FP, RP11-1223D19.1, GLUD1P6, VSTM2A, FEZF2, AF011889.5, RP11-100G15.10, AKAP17BP,
SCAMP1, AC244489.1, FXYD6, CA3, BLID, ADAMTS19, HSFY2, RP11-553K23.2, RP11-81A22.5, FOXS1, RP11-84A14.6, ACOT6, RP11-340E6.1, ANKFN1, PPP1R2B, HMGN2P35, TTC36, RP11-481L19.2, NKX6-2, RP11-495P10.10, VPS11, TNNI3K, CTB-16J4.1, FGF14, RP11-478C6.2,
RP11-262H14.11, MUCL3, GLUD2, AP002884.2, CAPN3, DIRC3, ENDOU, RTL1, TUBA3D, GNRHR, SCGB2A2, PDZK1P1, FAM187B2P, SPINK7, FAM90A12, LRCOL1, IGHE, RP11-506K19.1, KCNK4, NKAPP1, RIMBP2, RAB40AL, ZNF729, LAMP5, XKR7

Transcription factor: ZNF512 (zinc finger protein 512)
